Organism: Homo sapiens
Source: GenCC gene-disease validity submissions

Genes (2):
- PHKG2 (phosphorylase kinase catalytic subunit gamma 2): supportive (autosomal recessive, Orphanet)
- PHKA2 (phosphorylase kinase regulatory subunit alpha 2): supportive (autosomal recessive, Orphanet)

Disease: glycogen storage disease due to liver phosphorylase kinase deficiency
Identifier: MONDO:0020693
